Organism: Homo sapiens
Source: Harmonizome dataset GeneSigDB Published Gene Signatures
Set type: PubMedID
Association: gene-PubMedID associations by PubMedID of publication reporting gene signature
Measurement: association by data aggregation

Genes (31):
- BORA (BORA aurora kinase A activator)
- ADAM23 (ADAM metallopeptidase domain 23)
- KIAA1549L (KIAA1549 like)
- DIO2 (iodothyronine deiodinase 2)
- PYCR1 (pyrroline-5-carboxylate reductase 1)
- COL7A1 (collagen type VII alpha 1 chain)
- LDLRAD4 (low density lipoprotein receptor class A domain containing 4)
- RAMP1 (receptor activity modifying protein 1)
- SFN (stratifin)
- THPO (thrombopoietin)
- COL14A1 (collagen type XIV alpha 1 chain)
- SPP1 (secreted phosphoprotein 1)
- FBLIM1 (filamin binding LIM protein 1)
- SCRG1 (stimulator of chondrogenesis 1)
- ACTG2 (actin gamma 2, smooth muscle)
- FST (follistatin)
- TTC9 (tetratricopeptide repeat domain 9)
- PCDH7 (protocadherin 7)
- ALDH1A3 (aldehyde dehydrogenase 1 family member A3)
- GJB5 (gap junction protein beta 5)
- VCAN (versican)
- ROR2 (ROR family WNT receptor 2)
- IL1RN (interleukin 1 receptor antagonist)
- COL15A1 (collagen type XV alpha 1 chain)
- KIF4A (kinesin family member 4A)
- CCN4 (cellular communication network factor 4)
- MAP1B (microtubule associated protein 1B)
- FXYD6 (FXYD domain containing ion transport regulator 6)
- RHBDL3 (rhomboid like 3)
- STEAP2 (STEAP2 metalloreductase)
- TES (testin LIM domain protein)

Gene list: 18403781-SuppTable3
Study: PMID:18403781
Link: http://genesigdb.org/genesigdb/signaturedetail.jsp?signatureId=18403781-SuppTable3
